endoplasmic reticulum tubular network maintenance
Gallus gallus, Gene Ontology annotations

The organization process that preserves the endoplasmic reticulum (ER) tubular network in a stable functional or structural state. The ER tubular network is the ER part that comprises the membranes with high curvature in cross-section.

Identifier: GO:0071788
Synonyms: ER tubular network maintenance
Parent terms: is a cellular component maintenance; is a endoplasmic reticulum tubular network organization
Aspect: biological process
Evidence codes: IEA electronic annotation

Genes annotated directly (1):
- LNPK (lunapark, ER junction formation factor): involved in, IEA
